Organism: Homo sapiens
Source: Probes & Drugs

Targets (6):
- DRD3 (dopamine receptor D3): cellular pActivity 7.46
- HTR2C (5-hydroxytryptamine receptor 2C): cellular pActivity 6.25
- HTR2B (5-hydroxytryptamine receptor 2B): cellular pActivity 6.25
- DRD2 (dopamine receptor D2): cellular pActivity 6.82
- HTR2A (5-hydroxytryptamine receptor 2A): cellular pActivity 6.25
- HTR1A (5-hydroxytryptamine receptor 1A): cellular pActivity 6.46

Compound: PD179641
